Curated Gene Ontology annotations of one organism
Evidence codes: ISS sequence or structural similarity

zinc ion binding (molecular function, GO:0008270)
- H9NAC0 (Metallothionein): enables, ISS

response to lipopolysaccharide (biological process, GO:0032496)
- H9NAC0: involved in, ISS

Organism: Larus crassirostris
